Organism: Gallus gallus
Source: Gene Ontology annotations
Aspect: biological process
Evidence codes: IEA electronic annotation

Genes annotated directly (1):
- ABL1 (ABL proto-oncogene 1, non-receptor tyrosine kinase): involved in, IEA

Further genes annotated to more specific terms (12):
BLM, ERCC3, HMGB1, HMGB2, HMGB3, TOP1, TOP1MT, TOP2A, TOP2B, TOP3A, TOP3B, WRN

GO term: DNA conformation change
A cellular process that results in a change in the spatial configuration of a DNA molecule. A conformation change can bend DNA, or alter the, twist, writhe, or linking number of a DNA molecule.
Identifier: GO:0071103
Synonyms: DNA conformation modification
Parent terms: is a chromosome organization
Child terms with annotated genes: DNA topological change (7); DNA geometric change (5)
